# X-linked keloid scarring-reduced joint mobility-increased optic cup-to-disc ratio syndrome

Organism: Homo sapiens
Source: GenCC gene-disease validity submissions

Genes (1):
- FLNA (filamin A): supportive (x-linked recessive, Orphanet) PMID:26686323 PMID:26804200

Identifier: MONDO:0044617
